GO term: interphase microtubule organizing center
Species: Xenopus tropicalis
Database: Gene Ontology annotations
Description: A microtubule organizing center found in interphase cells, which organize a longitudinal array of three to five MT bundles from the nuclear envelope during interphase. Each MT bundle is composed of two to seven MTs arranged in an antiparallel configuration, with the dynamic MT plus ends extending toward the cell tips and stable minus ends near the nucleus.
Identifier: GO:0031021
Synonyms: iMTOC; interphase microtubule organising center; interphase MTOC
Parent terms: is a microtubule organizing center
Aspect: cellular component
Evidence codes: IBA biological aspect of ancestor

Genes annotated directly (2):
- dync2i1 (dynein 2 intermediate chain 1): colocalizes with, IBA
- mzt1 (mitotic spindle organizing protein 1): is active in, IBA
